Organism: Gallus gallus
Source: Gene Ontology annotations
Aspect: biological process
Evidence codes: IDA direct assay; IEA electronic annotation; IEP expression pattern

Genes annotated directly (3):
- CTSB (cathepsin B): involved in, IEP PMID:16987511
- CTSD (cathepsin D): involved in, IDA PMID:16987511
- SCRIB (scribble planar cell polarity protein): involved in, IEA

GO term: apoptotic process involved in morphogenesis
Any apoptotic process that contributes to the shaping of an anatomical structure.
Identifier: GO:0060561
Parent terms: is a apoptotic process involved in development; part of anatomical structure morphogenesis
